Set: PMC6326357 F1
Species: Homo sapiens
Database: Enrichr library PFOCR Pathways 2023
Study: PMC6326357
Set type: genes read from a pathway figure of a published paper
Resource: https://pfocr.wikipathways.org/

Genes (11):
APC APCS CCR2 CCR6 CD69 CXCR6 IL22 IL22B IL7R MR1 RORC
